# keratin filament

Organism: Rattus norvegicus
Source: Gene Ontology annotations
Aspect: cellular component
Evidence codes: IBA biological aspect of ancestor; IDA direct assay; IEA electronic annotation; ISO sequence orthology; ISS sequence or structural similarity; TAS traceable author statement

A filament composed of acidic and basic keratins (types I and II), typically expressed in epithelial cells. The keratins are the most diverse classes of IF proteins, with a large number of keratin isoforms being expressed. Each type of epithelium always expresses a characteristic combination of type I and type II keratins.

Genes annotated directly (21):
- Casp14 (caspase 14): located in, IDA PMID:16142807
- Csnk1a1 (casein kinase 1, alpha 1): colocalizes with, ISS | located in, ISO
- Eppk1 (epiplakin 1): colocalizes with, IBA | located in, IEA; ISO
- Fbf1 (Fas binding factor 1): colocalizes with, IEA | located in, ISO
- Gper1 (G protein-coupled estrogen receptor 1): located in, ISS; ISO
- Krt14 (keratin 14): is active in, IBA; ISO | located in, IDA PMID:8950218; ISO
- Krt15 (keratin 15): is active in, IBA; IEA; ISO | located in, TAS PMID:15085952
- Krt17 (keratin 17): is active in, IBA | located in, TAS PMID:15085952
- Krt18 (keratin 18): is active in, IBA | located in, IDA PMID:1709097; ISO
- Krt24 (keratin 24): is active in, IBA | located in, TAS PMID:15085952
- Krt36 (keratin 36): located in, ISO
- Krt39 (keratin 39): is active in, IBA | located in, TAS PMID:15085952
- Krt5 (keratin 5): is active in, IBA | located in, IDA PMID:14551252; IEA; ISO
- Krt71 (keratin 71): located in, IEA; ISO
- Krt76 (keratin 76): located in, TAS PMID:15085952; IEA
- Krt8 (keratin 8): is active in, IBA | located in, IDA PMID:1370816; IDA PMID:1709097; IEA; ISO
- Krt81 (keratin 81): located in, TAS PMID:15085952; IEA
- Krt83 (keratin 83): located in, TAS PMID:15085952; IEA
- Krt86 (keratin 86): located in, IEA; ISO
- Krt9 (keratin 9): is active in, IBA | located in, IDA PMID:11071770
- Sack1h (scaffolding CK1 anchoring protein H): colocalizes with, IBA; IEA | located in, ISO

Genes annotated directly: located in, IEA (44):
AC099183.3, ENSRNOG00000068861, ENSRNOG00000070302, Krt79, Krt85, Krt87, Krtap1-1, Krtap1-3, Krtap1-5, Krtap1-5l1, Krtap10-1, Krtap10-10, Krtap10-10l2, Krtap10-1l1, Krtap10-9, Krtap11-1, Krtap13, Krtap13-1, Krtap13-1l1, Krtap13-2, Krtap14, Krtap14l, Krtap16-1, Krtap2-1, Krtap2-4,
Krtap2-4l1, Krtap2-4l2, Krtap24-1, Krtap26-1, Krtap27-1, Krtap3-1, Krtap3-2, Krtap3-3, Krtap31-1, Krtap4-7l1, Krtap9-1-ps1, LOC100363236, LOC100909494, LOC100912272, LOC103693537, LOC120095334, LOC120098854, LOC120098855, LOC134478810

Genes annotated directly: is active in, IBA | located in, ISO (4):
- Krt25 (keratin 25)
- Krt10 (keratin 10)
- Tchp (trichoplein, keratin filament binding)
- Krt13 (keratin 13)

Genes annotated directly: is active in, IBA | located in, IEA (13):
Krt90 LOC102553726 Krt75 Krt77 Krt80 Krt73 LOC120093742 Krt7 Krt6a AABR07001416.1 Krt78 Krt72 Krt6c

Genes annotated directly: is active in, IBA | located in, IEA; ISO (5):
Krt1, Krt4, Krt84, Krt2, Krt82

Genes annotated directly: is active in, IBA (11):
Krt28, Krt19, Krt42, Krt12, Krt27, Krt26, Krt33a, Krt31, Krt20, Krt40, Krt35

Identifier: GO:0045095
Parent terms: is a intermediate filament
